Adenosine A3 receptor (ADORA3)
Therapeutic Target Database, clinical trial target

Gene: ADORA3
Synonyms: Adenosine receptor A3A; Adenosine receptor A3; Adenosine 3 receptor; A3AR; A3 Adenosine receptor
Class: GPCR rhodopsin
Function: The activity of this receptor is mediated by G proteins which inhibits adenylyl cyclase. Isoform 2: Receptor for adenosine.

Drugs by highest clinical status
Phase 3: IB-MECA (agonist)
Phase 2: CF102 (agonist); NITD609 (inhibitor); Tonapofylline (inhibitor)
Phase 1: AST-004; SCH-442416 (inhibitor)
Discontinued in Phase 3: BEMESETRON (inhibitor)
Preclinical: CF602 (agonist); CF502 (agonist); BAY 60-6583 (agonist)
Terminated: METRIFUDIL (inhibitor); DIZOCILPINE (inhibitor); METHYLTHIOADENOSINE (inhibitor)
Investigative: MRS1067 (antagonist); [1,2,4]triazolo[1,5-a]quinoxalin-4(5H)-one (inhibitor); 2-(5-chloro-1H-benzo[d]imidazol-2-yl)quinoxaline (inhibitor); MRS1505 (antagonist); N*2*-Benzyl-N*6*-cyclohexyl-9H-purine-2,6-diamine (inhibitor); I-ABA (agonist); 8-Hydroxy-5,7,9-trimethyl-delta-carboline (inhibitor); N6-(3-Iodobenzyl)-2'-O-methyladenosine (inhibitor); MRE 3010F20 (antagonist); 2-(3''-(benzotriazole-1''-yl)ethyloxy)adenosine (inhibitor); N-(4,6-diphenylpyrimidin-2-yl)-4-chlorobenzamide (inhibitor); 1-phenyl-3-(2-(pyridin-3-yl)quinazolin-4-yl)urea (inhibitor); 1-phenyl-3-(2-(pyridin-2-yl)quinazolin-4-yl)urea (inhibitor); 1,2-dihydro-2-oxoquinazoline-4-carboxyanilide (inhibitor); VUF-8504 (inhibitor); LUF-5833 (enhancer); CIRSIMARITIN (inhibitor); 2,6-bis(4-chlorophenyl)-9H-purine (inhibitor); 1-phenyl-3-(quinazolin-4-yl)urea (inhibitor); MRS1476 (antagonist); NSC-407228 (inhibitor); MPC-MECA (agonist); 1-Allyl-3,7-dihydro-purine-2,6-dione (inhibitor); MRS5698 (agonist); MRS1177 (antagonist); 2-acetylaminoquinazoline-4-carboxyanilide (inhibitor); 2-aminoquinazoline-4-carboxyanilide (inhibitor); 2,6-bis(4-methoxyphenyl)-9H-purine (inhibitor); 1-Butyl-3,7-dihydro-purine-2,6-dione (inhibitor); [125I]AB-MECA (agonist); 2-phenylethylyl-adenosine derivative (agonist); MRS1097 (antagonist); 2-(1H-imidazo[4,5-c]pyridin-2-yl)quinoxaline (inhibitor); 8-Hydroxy-7,9-dimethyl-delta-carboline (inhibitor); 2-Phenyl-2H-pyrazolo[4,3-c]quinoline (inhibitor); 5,6,7-Trimethyl-2-p-tolyl-chromen-4-one (inhibitor); 1-phenyl-3-(3-(pyridin-2-yl)isoquinolin-1-yl)urea (inhibitor); 2-benzoylaminoquinazoline-4-carboxyanilide (inhibitor); 1-(2-(diethylamino)quinazolin-4-yl)-3-phenylurea (inhibitor); 2'-Me-CCPA (agonist); MRS1186 (antagonist); 1-Prop-2-ynyl-3,7-dihydro-purine-2,6-dione (inhibitor); 9H-purine derivative (inhibitor); [3H]PSB-11 (antagonist); 6-Hydroxy-5,7-dimethyl-beta-carboline (inhibitor); 1-Cyclopentyl-3,7-dihydro-purine-2,6-dione (inhibitor); 2-(4-nitro-1H-benzo[d]imidazol-2-yl)quinoxaline (inhibitor); MRS1486 (antagonist); 2-benzyl-2H-pyrazolo[3,4-c]quinolin-4(5H)-one (inhibitor); ACN-1052 (antagonist); [125I]APNEA (agonist); 1-Benzyl-1H-1,3,4b,9-tetraaza-fluorene-2,4-dione (inhibitor); 1-Phenethyl-3,7-dihydro-purine-2,6-dione (inhibitor); 2-phenyl-2H-pyrazolo[4,3-d]pyrimidin-7(6H)-one (inhibitor); MRS-1220 (antagonist); 2-aminoquinazoline-4-carboxy-(4-bromophenyl)amide (inhibitor); 4-Methoxy-2-phenyl-2H-pyrazolo[4,3-c]quinoline (inhibitor); REVERSINE (inhibitor); N-(4,5-diphenylpyrimidin-2-yl)acetamide (inhibitor); CP608,039 (agonist)
Investigative: N-(2,6-diphenylpyrimidin-4-yl)benzamide (inhibitor); Hexanoic Acid (2,6-diphenylpyrimidin-4-yl)amide (inhibitor); VUF-8507 (inhibitor); METHOCTRAMINE (inhibitor); 2,6-bis(4-tolyl)-9H-purine (inhibitor); 2-(3''-(benzoimidazole-1''-yl)ethyloxy)adenosine (inhibitor); 3-(3-chloro-1H-pyrazol-5-yl)quinoxalin-2(1H)-one (inhibitor); MRS1088 (antagonist); 2-azido-N6-methyl-9-(beta-D-ribofuranosyl)adenine (inhibitor); 3-Methyl-1-phenethyl-3,7-dihydro-purine-2,6-dione (inhibitor); 1-Benzyl-3-methyl-3,7-dihydro-purine-2,6-dione (inhibitor); visnagin (antagonist); 2-(4-chloro-1H-benzo[d]imidazol-2-yl)quinoxaline (inhibitor); N*6*-Cyclooctyl-N*2*-phenyl-9H-purine-2,6-diamine (inhibitor); 4-Methoxy-N-(3-phenyl-isoquinolin-1-yl)-benzamide (inhibitor); 6-ethylamino-2-(3''-indolyl)ethyloxy)adenosine (inhibitor); Cyclohexyl-(2-phenoxy-9H-purin-6-yl)-amine (inhibitor); AB-MECA (agonist); N6-methoxy-2-[(4-methylphenyl)ethynyl]adenosine (inhibitor); 2-(4-methoxyphenyl)-6-phenyl-9H-purine (inhibitor); I-ABOPX (antagonist); L-249313 (inhibitor); 5-Butyl-8-phenyl-3H-[1,2,4]triazolo[5,1-i]purine (inhibitor); N*6*-Cyclohexyl-N*2*-ethyl-9H-purine-2,6-diamine (inhibitor); 2-(3''-pyrrolylethyloxy)adenosine (inhibitor); N-(2,6-diphenylpyrimidin-4-yl)isobutyramide (inhibitor); PSB36 (antagonist); 2,6-diphenyl-8-ethyl-1-deazapurine (inhibitor); VUF5574 (antagonist); 2,6-diphenyl-8-tButyl-1-deazapurine (inhibitor); 2-(hex-1-ynyl)-N6-methoxyadenosine (inhibitor); 8-Bromo-9-cyclohexyl-9H-adenine (inhibitor); 9-Ethyl-8-phenylethynyl-9H-purin-6-ylamine (inhibitor); N-(4,6-diphenylpyrimidin-2-yl)propionamide (inhibitor); 2-ethynyl-N6-methoxyadenosine (inhibitor); N*6*-Cyclohexyl-N*2*-phenyl-9H-purine-2,6-diamine (inhibitor); 2,6-dphenyl-8-propyl-1-deazapurine (inhibitor); N-(2,6-diphenylpyrimidin-4-yl)propionamide (inhibitor); N(6)-cyclohexyladenosine (agonist); 2-(3''-(6''-chloro-indolyl)ethyloxy)adenosine (inhibitor); MRS1041 (antagonist); LUF-5433 (inhibitor); N6-methoxy-2-[(4-pyridinyl)ethynyl]adenosine (inhibitor); 2-(3''-(4''-bromo-indolyl)ethyloxy)adenosine (inhibitor); N6-methoxy-2-phenylethynyladenosine (inhibitor); 5,7-dibromo-9H-pyrido[3,4-b]indol-6-ol (inhibitor); ATL802 (antagonist); MRS5151 (agonist); 2-(3''-indolylethyloxy)adenosine (inhibitor); 2-(4-hydroxypent-1-yl)-N6-methoxyadenosine (inhibitor); PSB-10 (antagonist); 4-Ethoxy-7-((E)-styryl)-furo[3,2-g]chromen-5-one (inhibitor); TCPA (agonist); [3H]HEMADO (agonist); N-(2,6-diphenylpyrimidin-4-yl)-3-methylbutyramide (inhibitor); N-(2,6-diphenylpyrimidin-4-yl)butyramide (inhibitor); 2-tolyl-6-phenyl-9H-purine (inhibitor); 2-[(4-acetylphenyl)ethynyl]-N6-methoxyadenosine (inhibitor); Cyclohexyl-(2-phenylsulfanyl-9H-purin-6-yl)-amine (inhibitor); LUF-5957 (inhibitor)
Investigative: PSB-11 (antagonist); 2-(3''-(5''-methoxy-indolyl)ethyloxy)adenosine (inhibitor); 2-(4-methyl-1H-benzo[d]imidazol-2-yl)quinoxaline (inhibitor); MRE 3008F20 (agonist); N6-methoxy-2-[(4-pentylphenyl)ethynyl]adenosine (inhibitor); N-(5-Benzoyl-4-phenylthiazol-2-yl)benzamide (inhibitor); 9-Cyclopentyl-9H-adenine (inhibitor); sakuranetin (antagonist); MRS1093 (antagonist); LUF-5767 (inhibitor); 2-chloroadenosine (agonist); 2-(5-cyano-1-pent-1-ynyl)-N6-methoxyadenosine (inhibitor); 2,6,8-triphenyl-9H-purine (inhibitor); (S)-PIA (agonist); N6-methoxy-2-[(2-pyridinyl)ethynyl]adenosine (inhibitor); 2-(3''-(6''-bromo-indolyl)ethyloxy)adenosine (inhibitor); 2-(3''-(5''-iodo-indolyl)ethyloxy)adenosine (inhibitor); xanthine amine congener (antagonist); MRS928 (antagonist); 2-(3''-(5''-fluoro-indolyl)ethyloxy)adenosine (inhibitor); 2,6-diphenyl-8-methyl-1-deazapurine (inhibitor); KF26777 (antagonist); (2R,3S)-3-(6-Amino-purin-9-yl)-nonan-2-ol (inhibitor); 2-phenylpropoxyadenosine (inhibitor); MRS1191 (antagonist); 2-(2''-indolylethyloxy)adenosine (inhibitor); 2-[(4-fluorophenyl)ethynyl]-N6-methoxyadenosine (inhibitor); MRE 2029F20 (antagonist); 2-(4-chlorophenyl)-6-phenyl-9H-purine (inhibitor); 2-(3''-(5''-bromo-indolyl)ethyloxy)adenosine (inhibitor); 1-Propyl-3,7-dihydro-purine-2,6-dione (inhibitor); LUF-5956 (inhibitor); N6-methoxy-2-[(4-methoxyphenyl)ethynyl]adenosine (inhibitor); 2,6-diphenyl-1-deazapurine (inhibitor); 2-(4-ethylthiobenzimidazol-2-yl)quinoxaline (inhibitor); 2-(3''-(5''-hydroxyindolyl)ethyloxy)adenosine (inhibitor); LUF-5417 (inhibitor); 2-(1H-benzo[d]imidazol-2-yl)quinoxaline (inhibitor); 2-(3''(5''-chloro-indolyl)ethyloxy)adenosine (inhibitor); N6-methoxy-2-[2-(trimethylsilyl)ethynyl]adenosine (inhibitor); 6-guanidino-2-(3''-indolylethyloxy)adenosine (inhibitor); 2-(3''(7''-bromo-indolyl)ethyloxy)adenosine (inhibitor); 2,6-diphenyl-9H-purine (inhibitor); LUF-5816 (inhibitor); PENECA (agonist); (R,S)-PHPNECA (agonist); 8-propyl-2,6-diphenyl-9H-purine (inhibitor); LUF-5962 (inhibitor); MRS1042 (antagonist); PSB603 (antagonist); N6-methoxy-2-[(3-pyridinyl)ethynyl]-adenosine (inhibitor); Galangin (inhibitor); 2-chloro-2'-C-methyl-tecadenoson (inhibitor); N-(2,6-diphenylpyrimidin-4-yl)acetamide (inhibitor); MRS1523 (antagonist); 5,7-diphenyl-3H-imidazo[4,5-b]pyridin-2-ol (inhibitor); 2,6-diphenyl-8-(1-ethylpropyl)-1-deazapurine (inhibitor); N-(2-(furan-2-yl)-3,4'-bipyridin-6-yl)acetamide (inhibitor); 3-noradamantyl-1,3-dipropylxanthine (inhibitor); 8-Bromo-9-cyclobutyl-9H-adenine (inhibitor)
Investigative: LUF-5978 (inhibitor); 8-Bromo-9-isopropyl-9H-adenine (inhibitor); 8-Bromo-9-cyclopentyl-9H-adenine (inhibitor); 8-bromo-9-isobutyl-9H-purin-6-amine (inhibitor); 8-Bromo-9-(3-hydroxypropyl)-9H-adenine (inhibitor); 2,5'-dichloro-5'-deoxy-N6-cyclopentyladenosine (inhibitor); N6-((+/-)-endo-norborn-2-yl)adenosine (inhibitor); MESULERGINE (inhibitor); [3H]OSIP339391 (inhibitor); [3H]NECA (agonist); R-N6-(phenylisopropyl)adenosine (inhibitor); Ethyl 5-benzoyl-4-phenylthiazol-2-ylcarbamate (inhibitor); 2-ethyl-4-(thiazol-2-yl)thieno[3,2-d]pyrimidine (inhibitor); (+)-BUTACLAMOL (inhibitor); [3H]CCPA (inhibitor); (E)-8-(3-chlorostyryl)-caffeine (antagonist); 8-PHENYL THEOPHYLLINE (inhibitor); LUF-5980 (inhibitor); SB-298 (inhibitor); LUF-5981 (inhibitor); 8-Bromo-9-(sec-butyl)-9H-adenine (inhibitor); GNF-PF-2224 (inhibitor); NIPECOTIC ACID (inhibitor); N6-CYCLOPENTYLADENOSINE (inhibitor); flavone (antagonist); [3H]kainate (inhibitor); isobutylmethylxanthine (inhibitor); SEROTONIN (inhibitor); 4-(4-butylpiperidin-1-yl)-1-o-tolylbutan-1-one (inhibitor)
